Organism: Homo sapiens
Source: miEAA, NPInter mature

microRNAs (1):
hsa-miR-324-3p

microRNA set: NONHSAG042435
